Organism: Homo sapiens
Source: miEAA, NPInter mature

microRNAs (27):
- hsa-miR-103a-2-5p
- hsa-miR-106a-3p
- hsa-miR-107
- hsa-miR-1184
- hsa-miR-1197
- hsa-miR-148a-3p
- hsa-miR-148b-3p
- hsa-miR-152-3p
- hsa-miR-17-3p
- hsa-miR-20a-3p
- hsa-miR-20b-3p
- hsa-miR-224-3p
- hsa-miR-27a-3p
- hsa-miR-27b-3p
- hsa-miR-3153
- hsa-miR-3186-3p
- hsa-miR-4306
- hsa-miR-510-5p
- hsa-miR-513a-3p
- hsa-miR-520g-3p
- hsa-miR-520h
- hsa-miR-541-3p
- hsa-miR-545-3p
- hsa-miR-552-3p
- hsa-miR-558
- hsa-miR-654-3p
- hsa-miR-92a-2-5p

microRNA set: MAF1
